# GOBP_PROTEIN_LOCALIZATION_TO_CHROMOSOME_TELOMERIC_REGION

Organism: Mus musculus
Source: MSigDB 2026.2.Mm, GO biological process

protein localization to chromosome, telomeric region

Members (17):
Macroh2a1, Atrx, Xrcc5, Gnl3, Ankrd66, Tnks2, Gnl3l, Potefam3a, Pml, Acd, Tnks, Atr, Pinx1, Terf2, Terf2ip, Tpp1, Tinf2

Exact source: GO:0070198
